GO term: phospholipase binding
Species: Mus musculus
Database: Gene Ontology annotations
Description: Binding to a phospholipase.
Identifier: GO:0043274
Parent terms: is a enzyme binding
Aspect: molecular function
Evidence codes: IBA biological aspect of ancestor; IEA electronic annotation; IPI physical interaction; ISO sequence orthology

Genes annotated directly (6):
- Apoc2 (apolipoprotein C2): enables, IBA; IEA; ISO
- Lmnb1 (lamin B1): enables, IPI with Plcb1 PMID:19028838
- Nefl (neurofilament, light polypeptide): enables, ISO; IEA
- Pla2r1 (phospholipase A2 receptor 1): enables, IPI with UniProtKB:P00592 PMID:7925459; IEA; ISO
- Srsf3 (serine and arginine-rich splicing factor 3): enables, IPI with Plcb1 PMID:17022104
- Tespa1 (thymocyte expressed, positive selection associated 1): enables, IPI with UniProtKB:P19174 (part of intracellular protein localization) PMID:28598420

Genes annotated directly: enables, IEA; ISO (12):
- Bank1 (B cell scaffold protein with ankyrin repeats 1)
- Blnk (B cell linker)
- Btk (Bruton agammaglobulinemia tyrosine kinase)
- Dgkq (diacylglycerol kinase, theta)
- Fyn (Fyn proto-oncogene, Src family tyrosine kinase)
- Lck (lck proto-oncogene, Src family tyrosine kinase)
- Pdpk1 (3-phosphoinositide dependent protein kinase 1)
- Prkn (parkin RBR E3 ubiquitin protein ligase)
- Sele (selectin, endothelial cell)
- Src (src proto-oncogene, non-receptor tyrosine kinase)
- Syk (spleen tyrosine kinase)
- Was (Wiskott-Aldrich syndrome)

Genes annotated directly: enables, ISO (11):
Arhgap6, Camk2b, Dlc1, Kat5, Met, Prkcz, Ptpn11, Snap91, Snca, Stxbp1, Tgm2
